Set: dag1
Organism: Homo sapiens
Source: Harmonizome dataset GeneRIF Biological Term Annotations
Set type: biological term
Association: gene-biological term associations from literature-supported statements describing functions of genes
Measurement: association by literature curation
dystroglycan 1 (dystrophin-associated glycoprotein 1). Dystroglycan is a laminin binding component of the dystrophin-glycoprotein complex which provides a linkage between the subsarcolemmal cytoskeleton and the extracellular matrix. Dystroglycan 1 is a candidate gene for the site of the mutation in autosomal recessive muscular dystrophies. The dramatic reduction of dystroglycan 1 in Duchenne muscular dystrophy leads to a loss of linkage between the sarcolemma and extracellular matrix, rendering muscle fibers more susceptible to necrosis. Dystroglycan also functions as dual receptor for agrin and laminin-2 in the Schwann cell membrane. The muscle and nonmuscle isoforms of dystroglycan differ by carbohydrate moieties but not protein sequence. Alternative splicing results in multiple transcript variants all encoding the same protein.[provided by RefSeq, Apr 2010] (NCBI Entrez Gene Database, 1605)

Genes (6):
- DAG1 (dystroglycan 1)
- APEH (acylaminoacyl-peptide hydrolase)
- MST1 (macrophage stimulating 1)
- CYLD (CYLD lysine 63 deubiquitinase)
- NXPH1 (neurexophilin 1)
- USP4 (ubiquitin specific peptidase 4)
